Organism: Mus musculus
Source: miEAA, miRWalk GO mature

microRNAs (13):
- mmu-miR-297a-5p
- mmu-miR-7b-5p
- mmu-miR-30e-5p
- mmu-miR-340-5p
- mmu-miR-181a-5p
- mmu-miR-9-5p
- mmu-miR-15a-5p
- mmu-miR-758-3p
- mmu-miR-362-5p
- mmu-miR-425-5p
- mmu-miR-26a-5p
- mmu-miR-17-5p
- mmu-miR-190a-5p

microRNA set: GO0042759 long chain fatty acid biosynthetic process
